Phex
Mus musculus, miEAA, NPInter mature

microRNAs (9):
- mmu-miR-6349
- mmu-miR-6382
- mmu-miR-290a-3p
- mmu-miR-206-3p
- mmu-miR-293-3p
- mmu-miR-1198-5p
- mmu-miR-292a-3p
- mmu-miR-6901-5p
- mmu-miR-1a-3p
